Organism: Homo sapiens
Source: ChEA3 tissue library, lung
Content: genes co-expressed with the factor in samples of this tissue

Co-expressed genes (300):
AC004980.10, ZP1, MTND4P13, RP11-638O6.1, RP11-38O23.7, RP11-383J24.2, RP11-32A1.2, ATP5MC1P8, MTND6P13, RP11-533F5.2, CTD-2410N18.1, RPL36AP10, RP4-631H13.4, ATP5MKP1, KRT25, AC104297.1, RP11-63P12.2, CTXN3, AC069154.4, RPS26P56, RPL12P32, RP11-448G4.2, AC011242.5, TSPYL6, AC093107.7,
RPS2P35, KRT18P26, RPSAP5, MT1HL1, MRRFP1, RPL32P31, RPS3P7, GLDCP1, RP11-539G18.1, AC079834.1, RPL23AP44, RPL21P65, RP11-4M23.4, RP11-40H20.5, RP11-956J14.2, RP11-386G11.11, LRRC10, RPL21P107, RPL21P41, BPIFC, RP11-114F3.5, ELOCP3, AC006014.7, ATP5F1AP7, RP11-563H6.1,
AOX2P, RP11-687F6.4, RP11-54C4.2, COX6B1P4, RPS4XP4, PRAC1, CTAGE16P, TMEM255A, GAPDHP45, CPA2, TUBBP6, AC010412.1, AC022405.1, AC098614.2, AC008155.1, RPL17P17, RP11-555H23.1, RP11-367H5.8, GS1-44D20.1, RP11-80I15.1, SAMD7, ATP5PD, RP11-570G20.1, CCL16, ZNF45,
AC073325.2, ACAD11, RPS2P32, CLDND2, WTAPP1, NDUFB4P12, AOX3P, RP11-195C7.2, SEC22A, PSMA2P1, RPL15P20, RPSAP46, PMS2P2, TUBD1, UBA52P7, ZNF277, NACAP8, HNRNPA1P22, CAGE1, SKOR2, KTI12, FTLP8, GTF2IRD2, RPS4XP7, RP11-681N23.1,
TSPAN10, UFM1, RP11-266I3.1, TUBBP9, RP11-333E13.4, PTCH2, AL049794.1, PCDHGB8P, GDI2P1, RAP1AP, TTI2, USE1, WDR31, ZSCAN2, ST8SIA1, C5orf63, CTD-2073O6.1, RP11-306I1.1, CTC-451P13.1, CAVIN4, TKTL1, FKRP, AMT, RTCA, PRKAG1,
H4C9, RP11-235D19.2, AC012065.5, S1PR3, ZNF781, ZFR2, DACT3, AC009977.1, HNRNPA1P10, RP11-360O19.5, ABCB11, ZNF638, RP11-365F18.1, NPHP1, RP11-805L22.2, ARGFXP1, SIAE, FTLP1, XYLT2, RAC1P4, RPL12P1, TARS2P1, ZNF3, RP11-91P24.1, MARCKSL1P2,
MRRF, OR51E2, AKIP1, H4C1, RPS14P8, CTD-2521M24.13, DIRC1, FTLP15, RP11-405L18.4, ZNF500, RPSAP54, E2F3P2, BOLA2, RPL18AP16, RAP1BP1, AC007347.1, PRMT7, RPL34P34, AC004980.7, RBBP4P1, ARGFX, OSBPL10, ZNF284, PPIAP11, SHF,
H3C12, C17orf67, DBP, H2BC3, H4C11, TMEM120B, ZNF890P, GAPDHP39, UQCRHL, MICA, CTD-2013N17.1, XAGE5, ZNF835, AL354828.1, PLEKHJ1, RPS11P7, MAPK9, IGHVII-44-3, RPL23AP78, CTC1, H4C2, OAZ3, RP11-350G24.2, H2AC12, RIMBP3,
BRIX1, ADPRHL1, ISCA1, VPS50, H2AC7, CRIPT, NAGPA, SATB2, RPS27L, PMS2P7, PTMAP8, RPL21P116, NDUFB1, AP5M1, RPS3AP5, AP002381.2, AL356289.1, BLTP3A, TRAPPC2B, ICA1L, RP11-339A7.1, TSSK1A, YEATS2, RP11-214O14.1, CTD-2313J17.3,
IGSF1, PLCD4, GNPTAB, H4C13, ANKRD30B, H3P4, MOG, INGX, DHRS7B, MITD1, DDX19A, C20orf144, RP11-69M1.3, KIAA0586, TMEM138, CRX, GAPDHP32, RP11-92K2.2, RPL5P1, RP1-95L4.3, PCID2, CDC5L, HSPA8P9, RP11-43D4.2, KCNMB4,
ZNF321P, SPAG7, MYH7B, SLC1A6, MRPL42, RP1-72A23.3, PGM3, ATP5MJ, RPL24P8, NDUFS7, LGR6, RPL29P14, UBE2L5, MAPK12, EEF1B2P7, HMOX2, UBE3D, GAPDHP68, SLC28A2, EEF1A1P28, TMEM130, ATF4P4, RPS3AP47, GAPDHP61, RP11-551L14.4,
CATSPER2P1, TMEM60, TMSB4XP2, RPL34P6, ATP5MGL, COA5, PRKAB2, RPL21P1, LASP1NB, SLC25A53, HLCS, CHAF1B, GTF2E1, DDX25, TMSB4XP1, XXBAC-BCX105G6.12, OPRK1, SUMO2P17, AC090602.2, GPR137C, SLC24A4, IGLV3-12, HAUS3, RP11-353H3.1, NKAP

Transcription factor: ZNF226 (zinc finger protein 226)
